Organism: Homo sapiens
Source: Harmonizome dataset MotifMap Predicted Transcription Factor Targets
Set type: transcription factor
Association: target gene-transcription factor associations predicted using known transcription factor binding site motifs
Measurement: association by computational motif search

Genes (7):
HHIP, KRTAP1-5, MIR3668, PLEKHG1, RPS6KA1, RYR1, TJP2

Gene list: AML
